Organism: Homo sapiens
Source: ChEA3 tissue library, upper GI
Content: genes co-expressed with the factor in samples of this tissue

Co-expressed genes (300):
CTD-2061E19.1 CPB2 DSTNP1 MBLAC1 ENO1P2 RP1-232L22__A.1 NPM1P4 TRIM46 RP11-1036F1.1 RP1-179N16.3 SPDYE7P RP11-196G11.1 AC007790.4 NF1P8 SERPINB6 COLEC10 PDZD4 MTCO1P42 EEF1A1P15 EXTL1 PGBDF FAM131B RP11-139K1.2 CAMK2N2 FGFBP2
RPL21P110 DLGAP1 DLX6 CTD-2207O23.12 RPL5P25 STX1A SLC18A3 RP11-157L10.1 PFN3 CD160 RPL5P12 GNAQP1 RP11-403N16.5 EIF4A2P3 AC011742.3 RP11-369K16.1 ETV2 SNRPGP14 ELP2 AC000374.1 CFAP300 PDE2A UNC5C RAB39B YJU2
RP13-685P2.7 CCDC158 ATP2B2 ANKRD30A RP11-767N6.2 CT45A5 CT45A10 NPIPA2 RBM11 RP11-687F6.4 RPL17P20 PRSS53 OR1AB1P CRHBP NPM1P43 RP4-756H11.5 RP11-548H18.2 MTND4P32 SCN5A RP11-468N14.11 MGAT4D RPL21P5 RANBP17 SLC24A5 NXF2
NWD2 ZNF24 RP11-345K20.2 RP11-481A20.10 PABPC1P1 RP11-763B22.3 HIVEP1 KLC1 ECEL1P1 RRP15 ZC3H12C ZFP69B TSPAN10 RP11-562I5.1 RPP38 ADGRB1 SLC68A1 TSPAN16 BBS4 PA2G4P4 GDF1 SYT11 FARSA LRRC74BNL ZNF671
SLC4A1APP1 RPL24P8 RP11-1264N5.1 DOCK4 AC021106.1 FAM76A HMGN1P10 SLC9B1 AP1AR RP11-492M23.2 RAP1GDS1 RPL5P4 STRC CYP2R1 STXBP5L ANKRD20A19P ADAMTS2 SLC2A11 ZNF407 GGPS1 WBP4 ANKRD29 OOEP CDK15 ZNF641
TSSC4 SARNP ADAMTSL5 NADK2 HGF DMGDH ALG11 RPL12P6 ZNF529 RAPGEF6 ZNF677 NANOGNBP3 RPL21P104 GPHN UTP11 EDARADD SANBR TAF1L SLC47A1 RP11-471L13.3 ARHGEF19 RMC1 ASTN1 CHL1 CGREF1
ZSWIM3 RP11-252I14.1 TCP1 BCAS2 GRAMD1B ZBTB49 PLXNA4 RP11-295P9.2 RP3-403A15.5 NDUFAF3 TREH SHLD1 CXorf58 RBMS2 YES1P1 AGER TLCD3B CTD-2015H6.2 TCEAL3 RP11-747I9.1 SPACA1 ZNF2 HSPD1P11 PAXIP1 NPAS4
AC073264.10 CDC25A PTPRG CHGB RWDD4 POLR2J2 WDR13 CIAO3 FAM209A QPRT RPL5P5 SNPH FIP1L1 RPL37AP8 RP11-374M1.9 RP4-583P15.14 BTF3P7 RPL31P49 RP11-667M19.1 WSCD2 YPEL5P2 FNDC5 RFTN2 TMEM200C CHI3L2
ISY1 GFRA1 MT3 RBP4 EML4 PRKACA PABPC4 ATP6V1B2 RP1-95L4.4 MICU1 NXF2B IVD TMEM130 DCP1B FIGNL1 DERL3 CARF SMG1P2 ALMS1 CH17-13I23.1 LRRC38 TCAP HSD11B1L CLEC4A LINC02210
ZFP37 ATP6V1D KLHL3 SIGLECL1 TMEM223 RABGAP1L USP21 ARHGAP42 CTD-2587H24.1 RPL12P36 SOX12 RPS4XP9 RP11-175P13.3 RGPD3 SUN3 TMED11P TRIAP1 C9orf43 ALG3 RPL23AP59 ZNF544 SPEN NOS1AP AC025335.1 RP11-372E1.1
TEX10 LRIG2 RPL22P19 TAB2 QDPR RP11-254B13.4 THAP8 ZNF429 LECT2 RP11-182J1.14 KLHL9 DSCAM PTRHD1 DCLK1 DNAH2 NINL FRG2C HMGN1P38 ZBTB11 RP11-445P17.5 MX1 EEF2KMT MEI4 ATP5PBP1 AC005094.2
RP11-611L7.2 RPS4XP15 RPS21P4 HSP90AB3P ARL15 RPL23AP85 ZNF566 EPHA3 RP11-173M1.5 SNAP91 RP11-570G20.1 RP11-449H3.1 KATNAL2 SLC22A11 DDIAS TBPL2 ZNF420 MARCHF2 AL354822.1 TRMT6 A1CF BTN2A2 SIRT6 CHRNA6 PGF

Transcription factor: ZSCAN12 (zinc finger and SCAN domain containing 12)
